Organism: Drosophila melanogaster
Source: Alliance of Genome Resources disease annotations
Evidence codes: IEA electronic annotation

Associated genes (1):
- fus (fusilli): implicated via orthology, IEA based on ESRP1 (Hsa)

Disease: autosomal recessive nonsyndromic deafness 109
An autosomal recessive nonsyndromic deafness characterized by bilateral congenital severe to profound sensorineural hearing loss and vestibular dysplasia without balance or movement issues that has material basis in homozygous or compound heterozygous mutation in the ESRP1 gene on chromosome 8q22.1.
Identifier: DOID:0111639
Synonyms: autosomal recessive deafness-109; DFNB109; ESRP1-related condition; HEARING LOSS, AUTOSOMAL RECESSIVE 109
Parent terms: is a autosomal recessive nonsyndromic deafness
